# ZD7288

Organism: Homo sapiens
Source: DGIdb

Targets (5):
- HCN1 (hyperpolarization activated cyclic nucleotide gated potassium channel 1): blocker; GuideToPharmacology
- HCN2 (hyperpolarization activated cyclic nucleotide gated potassium and sodium channel 2): blocker; GuideToPharmacology
- MALAT1 (metastasis associated lung adenocarcinoma transcript 1): TTD
- HCN3 (hyperpolarization activated cyclic nucleotide gated potassium channel 3): blocker; GuideToPharmacology
- HCN4 (hyperpolarization activated cyclic nucleotide gated potassium channel 4): blocker; GuideToPharmacology
